Organism: Rattus norvegicus
Source: miEAA, GO Annotations indirect mature

microRNAs (2):
- rno-miR-30a-5p
- rno-miR-152-3p

microRNA set: autophagy of mitochondrion (GO:0000422)
